Organism: Xenopus laevis
Source: Xenbase phenotype annotations

Genes whose perturbation gives this phenotype (12):
- hwa.L (huluwa L homeolog): mRNA injection PMID:38968117
- dvl1.S (dishevelled segment polarity protein 1 S homeolog): mRNA injection PMID:16026968
- dkk1.S (dickkopf WNT signaling pathway inhibitor 1 S homeolog): mRNA injection PMID:38968117
- nog4.L (noggin 4 L homeolog): morpholino injection PMID:26973133
- ctnnb1.S (catenin beta 1 S homeolog): mRNA injection PMID:16026968
- dvl1.L (dishevelled segment polarity protein 1 L homeolog): mRNA injection PMID:16026968
- tcf7.S (transcription factor 7 S homeolog): morpholino injection PMID:16291789
- smurf2.L (SMAD specific E3 ubiquitin protein ligase 2 L homeolog): mRNA injection PMID:22674516
- ctnnb1.L (catenin beta 1 L homeolog): mRNA injection PMID:16026968
- dkk1.L (dickkopf WNT signaling pathway inhibitor 1 L homeolog): mRNA injection PMID:38968117
- smurf2.S (SMAD specific E3 ubiquitin protein ligase 2 S homeolog): mRNA injection PMID:22674516
- nog4.S (noggin 4 S homeolog): morpholino injection PMID:26973133

Phenotype: wholly anteriorized embryo
A wholly anteriorized embryo.
Identifier: XPO:0133346
